Organism: Danio rerio
Source: Gene Ontology annotations
Aspect: biological process
Evidence codes: IMP mutant phenotype

Genes annotated directly (1):
- ccdc57 (coiled-coil domain containing 57): acts upstream of or within, IMP PMID:36862758

Further genes annotated to more specific terms (9):
b9d2, fat4, ift70, intu, invs, scrib, stat3, upk3b, vangl2

GO term: establishment of tissue polarity
Coordinated organization of groups of cells in a tissue, such that they all orient to similar coordinates.
Identifier: GO:0007164
Parent terms: is a anatomical structure morphogenesis
Child terms with annotated genes: establishment of planar polarity (9)
